Gene list: PLAGL2
Species: Homo sapiens
Database: Harmonizome dataset JASPAR Predicted Human Transcription Factor Targets 2025
Description: pleiomorphic adenoma gene-like 2. Pleiomorphic adenoma gene-like 2 is a zinc-finger protein that recognizes DNA and/or RNA. [provided by RefSeq, Jul 2008] (NCBI Entrez Gene Database, 5326)
Link: https://ncbi.nlm.nih.gov/gene/5326
Set type: transcription factor
Association: target gene-transcription factor associations predicted using known transcription factor binding site motifs
Measurement: association by computational motif search

Genes (2500):
CERS1, ANKRD11, TCF3, NFATC1, CHD6, PNCK, SPG7, PRR20E, ZFTA, ITGA5, PANX2, DHRSX, PXDN, BEX2, UBE2Q1, HNRNPC, PEAK3, SHANK3, KLHL21, AFAP1, PLCXD1, LTBP3, ZNF367, CCDC40, ZBED1,
SEMA6B, CTDSPL, ZNF768, NKX6-2, CACNG6, TTC7B, DNMT3A, EHMT2, AGPAT2, FAM171A1, SYNE3, AGO2, ETF1, ANHX, RPH3AL, PBX2, REXO1, IFITM5, NACC2, SDC3, CNKSR3, LRIG1, PEMT, STK39, ENTPD8,
LMTK1, CELSR3, TNFRSF13C, TMEM87B, SCO2, DRC4, TMEM59L, EMILIN3, MAPK3, NOTCH3, PRKCA, SLIT3, SCMH1, MAP1LC3B, DOK7, KDELR2, SLC12A7, EMD, EGFL7, TMEM253, MRPL30, SMIM10L2B, EPOR, LY75-CD302, KMT5B,
AEBP1, OBSCN, CRLF1, CKB, DPEP3, HTR1D, ZBTB7A, TIGD5, CORIN, AP5B1, RAB22A, MTCL2, PRR18, CT45A8, CDYL2, FMNL3, DBNDD1, UNKL, LRRC75A, RAB40B, FGF4, CSNK2A2, PRCD, INHBB, PTPRN2,
CCNI, SPNS2, ZNF777, SLC25A23, HELZ2, MTRR, ANKRD44, CPNE7, RCOR1, RORA, TFE3, KCNH2, LGALS7B, TMC4, NOTCH2NLB, GAL3ST3, KCNH8, TXNDC5, NCOA3, KLF16, ASPG, NPIPA6, TBCD, ENKD1, CEBPD,
CASKIN1, KANSL1, LMNB2, ZNF362, DIRAS1, HSPG2, GAMT, FBXL16, GRIK4, TNIP2, B3GAT1, MYL9, ABR, RNF212, TMEM200C, SS18L1, LOC102724428, COPRS, POU3F1, BEND7, DPEP2, SCUBE1, NFYB, SPATA2L, MARCKSL1,
JAG2, CREB3L4, PLEKHH3, CDK4, MAGEL2, VEZF1, TNFRSF25, BCL3, VDAC1, CTSZ, PHF21B, HMGN1, LMX1B, DOCK6, XYLT1, GTPBP6, PITPNM2, RPS2, PDXK, SLC52A2, CD99, SPIB, DMWD, GRID1, CD151,
TMEM250, TSPY10, NTF4, ABLIM2, LMF1, CTAG1B, ZNF787, PSMA7, TP53INP1, XPO6, CBX6, ARHGDIA, TCFL5, DAGLB, ADCY8, MYO1E, SNRPD3, GUCD1, POFUT2, NKX2-4, SUMO2, PRR22, MED16, TSNARE1, SMIM1,
KCNJ4, CBX2, LAMA5, DIP2C, INPP5A, TMEM271, MAD1L1, RIPK4, PPP1R9B, IGF1R, ELF4, FBN3, LEMD1, ASAP1, UBQLN4, SUSD1, B4GALT6, DYRK1B, CDON, NAPB, CCDC154, AMFR, ATXN10, SLC15A1, CCDC188,
MAFA, DMTN, CCDC102A, MEX3D, CABP2, SOX8, AURKAIP1, LOXL4, SCGB3A1, TOX3, STX1A, BRD1, TMEM38A, CPT1B, UBE2S, SOX11, ABO, KDF1, RBM38, ABCD1, KCP, DGAT1, BAIAP2, PITPNM3, FAM89A,
METRNL, AGPAT3, TMEM200B, CLIP1, SCT, PARD6G, REPS1, CNIH2, PPP4R1, CERS6, SHC2, LLGL1, TGFB1, INSR, LRRC4B, SRMS, KLK6, EFHD2, SBSN, GPR153, BMP7, ORAI3, ACYP2, PPP4R3A, RNF208,
TPPP, INSM1, SHISA7, MAFG, KHSRP, PREX1, RNASEH2A, HES6, SLC35D3, SCX, CREBBP, MAP2K2, C1QL2, LRP5, SKI, SAP25, GIGYF1, GPSM1, PVALEF, CYP27C1, MLLT1, PLPP2, KLF12, TNS3, USP32,
CYREN, TGIF2-RAB5IF, STKLD1, VPS9D1, DESI2, GDNF, NUCKS1, ZNF629, SMARCD2, FBXO36, UNC13D, CHSY1, KCNQ2, AK8, RNF103-CHMP3, HID1, PACSIN2, CORO1B, DECR2, MRPS24, ADAMTS2, TMEM121B, ADA, LYL1, TBX2,
ARHGAP32, SLC25A6, AQP5, ARFGAP1, TMEM54, MIDN, SRPX, B4GALNT4, ADAP1, CRTAC1, FEV, PWWP2B, CUX2, TBC1D24, CDC42EP5, TMC6, GRB10, BCL11B, AXIN1, DEGS2, DCUN1D2, SLC9D1, TONSL, TTLL12, SFMBT1,
PPP1R1A, FKBP8, NSMF, TBX6, TIPE1, TCEA2, EZH2, PTPRS, NTN3, WIZ, CITED4, TERT, SAMD1, DPF1, PPAN-P2RY11, DUSP8, INTS12, RAB6B, PSME4, NPTX1, IRF2BP1, CERK, GLRX3, ABHD12, ARID4B,
NALCN, MEIS3, TBXA2R, EPB41L4B, CMIP, NCOR2, FBXW7, POFUT1, HIVEP3, PRSS57, FRAT2, VMA12, C1QL1, USF2, ABHD15, MUC12, KNDC1, UBE3A, NMNAT2, BRD3, KDELR1, PPDPF, TBC1D20, GBX1, HOMER3,
GSC2, USHBP1, HRH3, SCAF1, TP53BP2, SIK3, C1QL4, NONO, SLC44A4, NPY4R2, BRD7, FAM246A, SNTG2, CEND1, AP3D1, SYT6, NKAIN4, SLC30A2, EEIG1, ZNF598, NPW, LMBR1, ADGRL1, TEX22, TPTEP2-CSNK1E,
STAU1, FLT4, EPB41L2, SLC41A1, PHF2, NPPC, SIGIRR, PPP1R3E, MFNG, CNOT6L, SLC22A23, LPAR2, TEDC2, LPAR1, SMIM7, WNT3A, ADCY9, ST20-MTHFS, GFPT2, TNFRSF4, PHC2, CLPTM1L, TRABD2B, NPTXR, AUTS2,
FGD1, IFT25, PNMA6E, BAIAP3, CD99L2, CLCF1, DCHS1, MUC6, ACSS1, FSTL1, ZDHHC11, NRG3, CYTH1, GAB2, GALNT9, GPR143, SHROOM2, KRTAP5-1, SHOX, ANK3, CPNE2, PHYKPL, GAPDH, SPSB3, TFAP4,
RRAGD, MANSC4, PKD1, ZMYM3, MFHAS1, FANK1, COPZ2, PANK3, CACNA1B, LCN10, FBXW5, CHRND, C1QTNF12, MORC4, CENPX, PLAGL2, LRRC23, NR2F6, UXS1, A1BG, ELAVL1, SLC7A14, GINS1, TAS1R3, FOXI2,
ZFTRAF1, RAP1GAP, EGLN3, CBLN3, OXCT2, FLRT1, UBTD2, MAMDC4, BTBD1, NYAP1, SURF4, C2CD4C, UBE2M, KCNK9, AJAP1, AMH, DLGAP2, SFTPC, KMT2A, HIPK2, ZBTB22, PLEKHA7, SH3GL1, EFNA2, JUND,
USP12, MAMSTR, BICD2, MYDGF, NHSL3, RNF38, RFX4, MKNK2, SLC25A1, LRPAP1, CKM, PYDC1, LAMA1, HGFAC, GNG4, DENND1A, CT45A7, SYT2, CNRIP1, FGFR3, PRKCZ, RNF213, EPPK1, CTXN1, PPP1R14B,
STK24, CNN3, PRKCE, EZR, FAM78A, EPOP, DCTD, PKP3, GIT1, GFPT1, P4HB, NID1, CLIP3, PRICKLE1, PARD3, SH3BP4, FBXO41, CYP2W1, TAOK3, ADCY6, PIGZ, ANKRD65, GRIN2D, DDHD1, FBLN2,
DNAAF3, ACD, LSM14B, NUAK1, NRXN2, TLE5, CYB5R3, TBC1D16, AJUBA, PLXNB2, ADAMTS7, MAX, NRAS, UQCC5, ABL2, NPAS4, ALG12, SNED1, C1QTNF5, PLCH1, PRR5, ADAMTS8, BICDL2, ELFN1, SHISA8,
RBM24, LYPD2, ZBTB39, MEGF6, RAB4A-AS1, MIA3, HSF5, MYZAP, SCYL1, EPHB4, LYNX1-SLURP2, DOP1B, ANKRD13B, GRIK5, KRTAP5-4, KRT17, KLHL26, LRRK1, FXYD7, MPC1, RAI2, CYS1, PITPNA, HS3ST3A1, PLA2G2F,
PLCB3, RUFY2, TMBIM6, DUSP15, CYB561, FAM131C, CUL3, NDUFA10, SLC7A1, INPP5E, GLIS1, TMEM229A, HOXA4, UBE2J2, FBXO32, SLC2A6, MYO15A, AKT3, CD63, TBC1D9B, IQSEC1, TMEM210, RFFL, EOGT, PCBP3,
DDN, IL15RA, DUS1L, GRIK3, ARPC4-TTLL3, TUT4, MYBPC2, EBF4, WDR59, POLDIP2, BCAM, BPTF, NATD1, GREP1, ATP8B3, UBA3, USF3, L1CAM, IGSF3, DNMT1, ABCB9, CADM3, RAPGEF1, MROH6, CHRNB4,
CCDC85C, SOX1, TESC, DUSP7, HBQ1, KIF21B, NPDC1, ANKS6, RGS19, OPRL1, DLEU7, DOCK9, NDRG2, B3GAT2, PDGFA, ISM1, SLC75A1, CDK9, GSDMD, PHF23, RASGRP2, ZFP92, ZNF652, PER3, ADGRG2,
MEF2D, ACSF2, SLC9A3, HELZ, DACT3, CHN1, IRAK1, EPHB2, PATZ1, CAMK1D, TMEM115, NSMAF, SACK1C, CCNK, PRDM16, SLC38A2, HMGA1, KCTD9, SLC43A2, SPTLC2, NUP210, MXRA7, MACROD1, ARSA, SLC6A4,
FAM181B, PTK6, CT45A10, GPRIN1, MTMR12, WNT7B, PXDC1, CFAP46, ARHGAP39, RASSF1, KCNA7, ASPNAT, CUEDC1, TMUB1, RICTOR, COL8A2, FASN, SAMD10, HIP1, EFS, UXT, FGF19, TSPAN2, TMEM240, LGI2,
ADAMTSL5, SORCS2, A4GALT, YBX2, DVL1, CIAO3, LRRC32, AXIN2, FNBP1, YTHDF1, TMSB15C, HECTD4, HP1BP3, LAD1, HES4, RASA3, BOLA3, ZNF316, GBGT1, FLYWCH2, NBPF10, SOX18, SRL, RASSF3, AGRN,
PIERCE1, MIER2, KMT2C, CD209, TEAD3, LRRC41, ALPK3, ASTN2, PXMP2, MAPKAPK2, TCL1B, PPIC, ARVCF, SPPL3, GUCY1A2, CADM4, ANKLE2, ZMYM2, PHKA2, LYNX1, ALPP, KRT19, UBL4A, STRN4, SPOUT1,
MYCL, UBE2G1, MICALL2, PNMA3, GADD45B, RASAL1, ZNF395, GOPC, SLC2A1, LIMD2, DHX32, SH3BP1, KIAA0319L, DEXI, CHMP1A, SPATA33, WNT6, SPRYD3, CD93, IRX4, TKFC, LY6H, FGFR2, ISG15, CDHR5,
MUC5B, FGF3, RBPMS, GUCA2A, KCTD1, FLII, DENND1B, AGMAT, CNN2, SLC24A3, UBTD1, PTCH2, ENO1, SLC24A4, SCAF4, UNC119, WEE2, DENND11, ZNF764, ZNF524, SH3PXD2A, SUSD2, UNC5A, SOX7, NCOA6,
FGF8, HLA-DMA, TMEM161A, ZNF521, SLC12A4, SUSD3, SAMD14, CSAG3, PCID2, GTPBP2, MAD2L1BP, ILKAP, KIF13B, LINGO3, SALL3, TWIST2, MBOAT2, BAMBI, OLA1, DNMT3L, HFM1, ELOVL7, SLC7A4, CTNS, LRRC4,
DRGX, MUC2, TNNI3, SAMD4A, HCN4, HS6ST1, TRPV4, SEPTIN6, ALDH4A1, TM7SF2, RHBDL1, ANKRD13D, RPS6KA5, LGI3, ANKRD9, TLCD4-RWDD3, AQP12A, CHPF, FOXL3, PKMYT1, SLC35B2, KCNC4, KIF25, FAM78B, AIRE,
PDS5A, STX2, FGF18, TCEA3, ADORA2B, MIEN1, PPP2R3B, HPN, RYK, MISP, IFFO2, RBFOX2, SLC1A5, UNCX, B4GALT1, RGS10, GCN1, DENND6B, ANPEP, DNPEP, TIMM13, LRRFIP1, ASAP3, MEAF6, ZNF236,
PSAPL1, SEPHS1, PRKCQ, ACVR2B, PRKAR1B, POC1B-GALNT4, SNTA1, SH3D19, SIAH2, SMARCC1, ZNF746, SLC32A1, SEL1L3, TUBA1B, SETD3, ANKRD60, LIF, RFLNA, KCNN4, MTA3, PIEZO1, RGPD6, JUP, ANXA5, ZNF628,
ACTR3C, FUOM, PRSS22, ADM2, EVPL, MRPL14, GATD1, PSD2, SCAI, ADCY2, TRAPPC9, MAP3K5, CCDC169-SOHLH2, PRXL2B, CEP104, TLCD2, STAT3, SHARPIN, LNX1, PPIL6, KCTD11, SLC2A4RG, VPS26B, CD24, EIF2A,
PNMA6F, OTUD7A, KIF11, ELL, MEX3A, PRSS50, CATSPERZ, ACHE, LPIN2, IQSEC2, PRKD2, AFAP1L2, TMTC4, DNLZ, CHKA, IRX2, MOXD1, LGALS12, PTF1A, CAMKV, CLASP1, CLPB, GAS7, MAB21L4, CSTB,
ZNF692, KMT2B, FBXL17, SPDYE10, DOC2B, BEAN1, MYO10, PITX3, RGS9BP, ATG4B, THAP4, ZNF197, SRPK3, ATAD3A, WNT4, CIB1, LRRC42, ADRA1D, CTAG2, NANOS2, IQANK1, POLRMT, KCNG3, USP6NL, KALRN,
SERPINE2, INSYN2A, CCDC88C, SAP130, DNAJC5, MRPL34, CCSAP, PMEPA1, NUDT8, SHANK1, NR4A2, SPPL2A, ANKMY1, ISY1-RAB43, NAT14, REEP1, EIF5A2, TCIRG1, UCMA, BRD4, BAZ1B, MFSD12, SH3PXD2B, ADNP2, RAB20,
OLFM2, PPM1J, WDFY1, CLUL1, CDH15, DDAH2, PURB, PIP4K2B, ADSS1, PDIA2, SLC16A11, GDF11, RARRES1, ADIPOR1, ANO1, MAGEA6, HIPK4, CERS3, DLGAP4, MAP3K10, TMEM65, IFNGR2, COPS9, FIZ1, POGLUT3,
DENND2A, IRF2BPL, HOXA13, PPP1CC, TTLL9, MSI1, FKBP1A, NOC2L, EFNB2, KRTAP10-7, COL25A1, DBX1, QRICH2, ELFN2, LRRC37B, FAXC, SCN1B, KIAA0753, TXNDC17, MCPH1, TRMT61A, MDK, MED26, OTOS, SLC10A3,
SIRT7, ERLN, SDC1, SVIL, POLR1D, FAM246B, SCYL3, ASB1, CPLX1, TMEM221, MSL1, GPR3, PAXIP1, DBX2, RAB1B, PDZD4, MMP23B, SCN5A, PRR12, KIAA2013, RASGEF1A, GPS1, DONSON, SEC31B, SRCIN1,
SCRT1, MAGEA9B, EBF3, ARHGAP36, MXD3, PIANP, FLOT2, UBR5, BCL2L10, ATP2A3, DNAJC14, KCND3, RRP9, ZDHHC1, RIMS3, MRPS2, ZNF205, SETBP1, TIMP2, ZXDA, VAV2, LAMC1, N4BP2L1, NCCRP1, KIF13A,
SGCE, KCNQ3, RAPGEF5, PACS1, TNNT3, TOX2, LRFN1, ALPG, ERFE, UBE2N, SYNDIG1L, TRPV3, MCFD2, NTN4, ATP5PD, PSMG2, PARP3, CACNG8, DENND2D, NR3C2, KCTD12, SYT3, KRTAP5-11, PANK1, NOTCH1,
PEX10, UPF2, NPRL2, PROC, SAMHD1, MTA2, ZNF644, ATP9A, LPCAT1, TSPAN31, CLPX, CAVIN3, POLR2E, ACADVL, NKX3-2, MTPAP, ZNF747, CMTM4, ETHE1, SLC26A1, STRBP, CTDSP1, PRTN3, TCAF2, MVB12A,
BST2, ZNF500, TTC7A, EML5, ALS2CL, JOSD1, ENTPD2, GPT, IGF2, RFNG, CNMD, NT5C, ELMO1, SIGLEC6, USP39, GPR176, BEND5, ALX3, STRN3, MAP4, MCM7, TTC9B, LHX4, MACO1, IFNL4,
EPHA8, H6PD, PLPPR3, ABCB10, POMGNT2, ZBED8L, DENND4B, MEMO1, KIRREL2, SLC6A3, TUB, CIMAP1D, LHX3, CEP112, SNAP91, RCAN2, LILRA6, SPATA2, CRELD2, CABLES2, FAM135B, OMA1, FCHSD2, TMEM150A, TMED7-TICAM2,
SEMA5A, NOL9, RAB11FIP1, IGDCC4, SYN3, ANKRD39, ANKRD23, NXPH3, RNF217, GPX1, SRRD, HPS4, MYO5B, GRIN2C, SMIM29, SOX15, IDE, ERC2, ZNF792, TMEM132D, GCC2, CREG1, CTNNAL1, POPDC1, TRIM52,
TMC8, FIGNL2, FAM110A, VWCE, POTEF, CAMTA2, TSC22D4, NIN, GGPS1, PIP5K1C, ELAVL3, METRN, ROGDI, MFAP4, CHST15, FAM174C, CHRM4, TLL2, WNT10A, EDF1, ZSWIM9, TUBB4A, IFRD2, ZNF425, ZNF398,
IGSF9B, CTAG1A, RAB11FIP4, FOXO6, MYO5C, HCN2, SBNO1, INO80D, FAM120C, SLC4A7, ABCA2, SRXN1, PTPN3, PALM2AKAP2, MADCAM1, ANXA11, SAPCD2, BRF1, RUFY4, GALNT18, POU6F1, DMRTA2, ASPH, GNA13, AIFM3,
ETNK2, SYT15B, PPEF1, CMPK2, SLC66A2, RHBDF2, CAMK2G, JRK, COX6B2, PHLDA3, TNFSF14, SPI1, MPP3, CELSR1, RHBDF1, RCC2, NKX6-3, GALNS, GCH1, PDLIM7, S1PR2, CAMSAP1, FBN1, ADD1, CCER2,
NOVA2, PLEKHN1, CYRIA, GNG12, ELOVL2, CABP1, PEBP4, SLC49A3, PTPN9, MTUS1, NAA10, HNRNPU, MOGAT3, GPRIN2, SEMA7A, WIPF1, SLC16A6, PLD2, MAP3K9, RBBP7, CHST1, NETO2, WDR81, ARHGAP21, BHLHA15,
TELO2, C3, PCYT2, EVA1B, STUB1, MTCH1, EMP2, IL20RA, DLG5, DNASE2, TMEM151B, SPINDOC, DRD4, COL4A3, MNX1, NTAN1, ASIC1, KLHL25, RAB11FIP3, B3GNT8, COL5A1, BAIAP2L1, CDK6, DICER1, LGALSL,
KCNK5, EIF2AK2, COLEC12, TMEM150C, RGPD8, ZDHHC18, CAPZB, HAPLN3, TDRP, GGT1, SCGB1C2, LRP12, RNF157, THBS3, LRRC34, LRRIQ4, CACNB4, KDSR, GMIP, GALK1, STX6, HOXC8, SCRN1, SLC30A1, QRICH1,
RRBP1, AIPL1, SLC25A10, CHST10, SIPA1L3, MFSD6L, IGLON5, RTN2, RHOC, PRKAG3, RDH14, RECQL4, UROS, RETREG3, ZBTB26, PLA2G2C, NFKBIE, CALY, SH2B2, KLF10, GSE1, LETM1, FBRSL1, SFTPB, TFCP2L1,
C1QTNF8, PRDM10, SSRP1, NFX1, TSEN34, FOXC1, BIRC7, PIGX, B3GALNT1, CCDC69, TSTD1, SSBP2, NKX1-1, TRPC4AP, MAP3K12, IL27RA, TMEM229B, ERMAP, SVBP, INSYN1, CACNA1H, ZNF319, LBX1, ZNF154, ZCCHC14,
USP27X, CARS1, PTPMT1, DYNLL1, HYAL3, PLSCR1, RPP25, MYO7A, EMID1, SOCS6, MYH9, OBP2B, HCST, PEAR1, SIGLEC16, NPLOC4, VSIG2, PTBP3, STAG3, ADAMTSL4, GBX2, NDUFS2, KCNMA1, ZNF16, SLCO3A1,
AKAP17A, CEP131, SPIRE1, VEGFC, CDAN1, SETD1B, RNASEH1, ZHX3, LRRC45, PPP1R3G, HSD11B1L, MICOS13, CNTFR, AKR1B1, MAGI1, FOXP4, SMCHD1, HS3ST6, SIN3A, CYTH3, VSTM5, CENPT, GSPT1, MAFK, GREB1,
DPYSL4, TNF, BACE1, DOK2, LINGO1, MCF2L, KYAT1, LYSMD4, CCDC187, NCALD, KLHL29, TMEM11, SLCO4A1, RWDD3, GPR132, CST3, H3C13, PGGHG, BCOR, PIP5KL1, CASKIN2, GJC2, SMPD4, XKR4, NAP1L1,
BARX1, CDH24, VSIG10L, UCKL1, UAP1, LOC102724560, LMBRD2, ZNF385B, PIGQ, NHLRC4, AHDC1, TMEM131, GRIFIN, ATRNL1, TNFRSF12A, NOC4L, SLC25A2, GTPBP10, SPACA9, EPN3, CEP57, RGL2, TTC13, ARV1, NIPSNAP1,
BCL7C, MPL, WRAP73, SBNO2, PTPRT, CENPV, EPHB3, SYBU, CNBP, RHOV, EIF6, MLXIPL, ZNF160, NUDT1, MRM2, TNRC18, XKR7, TAF5L, PPFIA2, PINX1, CCDC24, TMEM52, NRP1, MUC5AC, SPTSSA,
SHC3, ZMYM5, ING3, ZG16B, ZBTB46, BLTP2, VPS37B, USP51, SNX4, SMCO4, PPM1F, NDUFAB1, PTCH1, M1AP, FZD4, HRURF, SREBF1, LMNA, PRMT2, NUDT18, IGF2BP3, SH3RF1, USP49, ENOSF1, RELA,
DUSP4, CCNA1, KCND1, MYH11, POU5F2, VASN, SBK2, PLEKHG4B, MYOG, KCNK17, UNC119B, ADCY7, MCRIP1, NUTM2E, SHANK2, DYNC1LI2, TCF15, AGTRAP, SIGLEC5, SSH1, ICA1L, SMAGP, PEX6, TSEN54, EML3,
MEX3B, CFAP410, TMSB15B, DPAGT1, JAKMIP1, WASHC1, SH2D3C, SCARF1, DFFB, ALYREF, SCRT2, PAQR7, AKAP10, SRSF4, GPR35, ADRA2C, TMEM237, PRKX, CBX4, LPCAT4, DNM1, PLA2G3, ZNF385A, CTCFL, TPM2,
COL11A2, ZNF761, FZD5, HADHA, FOSL1, DNMBP, MELTF, JMJD4, TBC1D28, HTRA3, MSRB1, KIF2A, SEMA3B, KCNAB3, HEG1, RHOD, SLC33A2, KPNA4, POLE, SAFB, ORC6, PHF12, TRAPPC14, NECAB3, RUMY1,
ZBTB2, ZNF786, SYNRG, SLC6A9, SH2D5, ARL8A, DIPK1B, VOPP1, RFTN1, LARP6, PKN1, SF3A2, VSTM4, ARHGEF35, TMEM116, SPRN, ZFR2, TMEM120A, ANP32A, PARD6A, MNT, NOXA1, PITX1, ZNF433, ARL4C,
KANK3, RALGDS, ABHD11, TFR2, ZNF496, INCA1, PSMD13, SIRT3, CD248, CELF3, TRABD, GPR4, EEF1A2, DHFR, SMURF1, TFRC, SLC4A11, IRS1, DGKD, GPR173, ISYNA1, EGR1, HEYL, CHADL, PDZD2,
CASP6, SALL1, PCGF3, FNDC1, KATNAL2, NUP50, SHKBP1, TLE2, H2AZ2, BCLAF3, CCDC57, JAZF1, MAPK12, PPP6R1, LONP1, CA2, HECW2, LIME1, NPHS1, DLGAP3, WFIKKN1, ZC3H7A, ACSL1, RIMS4, ARPIN-AP3S2,
NXPH4, IZUMO1, ZNF296, MRPL23, POM121C, FAM110C, FAM171A2, FAM9A, WDR97, C1D, CLIC3, KIF27, RAVER1, HYOU1, MMP17, RIPOR3, CANT1, ANKLE1, KLF15, VARS1, MTX1, NCDN, TDRD10, SHE, MYOD1,
WFDC5, ABCB6, MESP1, COL4A4, WNT7A, SLC60A1, LGALS4, GATA5, PAX7, KIAA1217, MLF2, ZNF541, TNFRSF18, LTF, PI4KA, CNOT12, JAG1, TOPAZ1, FADS6, ATP8B1, BARHL1, HMX1, POLGARF, NDUFS7, PRPSAP1,
ITM2C, FAM246C, PABPC1, KLHL42, CDK5R2, PHLDA2, HOXD10, KLHL17, RAI1, MOB1A, SLC45A1, GART, IFITM10, BCCIP, VPREB1, LY6L, NINJ1, SPON2, CARD19, SCARF2, FBXL3, FOXH1, FAM107A, NALF1, JPH4,
PDE8B, SLC38A10, HAND2, FOXP1, KIF1C-AS1, USP48, ZIM2, PEG3, PLP2, BIN2, AMIGO1, RILPL1, AMZ2, CNNM2, PCDHA4, ECPAS, TSPAN32, MYLK, IRX3, ATP5PF, SFPQ, UTP18, TADA3, HHEX, LCORL,
LCN12, KCNT1, UNC13A, PTAFR, GPR179, PPP1R16A, IRF2BP2, ZNF232, PDGFB, CBX8, FAM222A, CLMN, IGDCC3, MGAT4B, TMEM160, GNAQ, STIMATE, STIMATE-MUSTN1, ANKRD18B, NUP98, EP400, EGR2, GCGR, SLC22A16, EPS8L3,
DAPK3, PUDP, ENAH, SP5, FAM120B, ZBTB7B, PHF13, SMIM39, MAGEA2, HOOK3, SCN3B, TNNI1, KCTD19, LRRC36, PEG10, GABBR2, CGB7, TMCO4, PPIE, ADAMTS10, MASP2, KRT79, TCP10L, FLNC, KIF14,
IFT38, TASOR, MAPK9, TAF9, AK6, TUBB8, SCD5, SUV39H2, USH1G, ZNF512B, FNIP2, GPR37L1, ANAPC2, SAXO3, SOBP, NPFFR1, ZNF516, PRDM15, SOX12, ALPL, ALDH3A1, CYP2A6, SLC6A17, TSSK3, GPC2,
HNF1A, DNAJC11, RGS11, TEAD4, UNK, PRKAA2, PLPP3, SMIM24, PPHLN1, YAF2, CCDC194, CCDC33, DUSP9, SEMA4D, KAT6B, ZIC4, SGK3, FADD, FXR2, SLC37A4, SIM2, FA2H, MAP7, NKD1, PIP4K2A,
DOT1L, BLCAP, DIPK1C, MYO1D, PARP12, MYO18A, ATP2B4, SLC6A19, GYS1, RUVBL2, TNS1, MAP3K15, MPDU1, WHRN, FHIP2B, COL1A1, HSF1, NUDT19, NTAQ1, VAX2, ZNF239, TRIP6, SLC25A22, HJURP, OTOP2,
SLC25A51, DNAJC27, AKIP1, CIBAR2, ULK3, PIAS4, SLC25A37, COL16A1, TAFAZZIN, TPSG1, ARRB1, AK1, DAAM2-AS1, GINS4, CHKB, KCNC1, NSMCE3, NPC1L1, BSCL2, VAMP2, DNER, KMT2E, SRGAP2, MYO5A, TALDO1,
CX3CL1, NRARP, FOXK1, RASL11B, PGP, SPEG, GSR, PIGS, LGALS1, TGFBI, MIF4GD, SLC29A2, DDX51, NRCAM, DLL4, TBC1D10C, RSPO4, MMD2, CAMK1, SF1, IGLL1, SHPK, P3H3, GRK4, PRG2,
OAT, RFPL3, MMP24OS, WAPL, TNFRSF6B, CPQ, ZBTB21, QSOX2, ADCY4, CALHM2, COPG2, TNNI2, LKAAEAR1, ARNT2, NBPF14, SIGLEC14, FMO5, ASB6, RNASET2, GDF9, CLEC14A, TLCD3A, TARBP1, IPMK, PTRH1,
GRB2, NELL1, NIPBL, RBMS1, CFAP90, UBXN7, MSANTD1, ALDH3B1, AMDHD2, CTDSP2, USP33, ARFGEF1, CIMIP3, CCT6B, FAM193A, BCL11A, PTPRCAP, MTLN, NPM3, ZER1, MRPL40, SCAMP5, IGFALS, SAP30L, TNFRSF14,
FAM20C, PTK2, MAGEC2, PLEC, F3, DCAF5, FSTL3, HSD17B4, RANBP9, KRABD3, RPRML, EEF1D, CARD10, GLP1R, FTL, TMEM163, GKN1, PCOLCE2, PTPRE, B3GALT6, FNDC4, MAN2B2, VILL, MVB12B, HSPBP1,
STX16, ASPRV1, EPHA2, ECE1, MMP1, SLC25A13, SDF4, P2RX4, SGSH, SPTBN5, ZNF32, CENPVL2, ARL16, DOCK5, COL6A2, NHSL1, FAM81A, GPR137, FBXW9, ZNF70, PRR5-ARHGAP8, COPS7B, CEBPA, ERICH1, CTSD,
TTC39B, TRIM3, LPCAT3, NLRC5, COL13A1, MRGBP, VPS35, UBALD2, LRRC10B, FAM53A, PALM, GAREM2, ADAM8, GNG13, SMPD2, IDH2, SAR1A, HACL2, PDZRN3, ZFAND4, CCND2, FZD9, ZNF385C, NHLRC1, RDX,
RING1, FAM227A, DGKZ, GPR161, CHERP, ZNF83, WNT11, URGCP-MRPS24, TXN2, ARRDC1, EPHB6, PANK4, TRAM1, CDH22, YWHAG, CPXM1, ULK2, GGNBP2, ENTREP2, RGL3, DOCK2, KRTAP10-11, TUBB2A, MBD1, GJB6,
KCNH4, RAB32, RNF103, TAFA5, SLC2A3, DPCD, SIPA1, ADD2, RIN3, MTSS2, NFKBIA, TMEM158, HTR7, MPST, LENG9, MTA1, CHDH, PDE4C, CFAP45, ZBTB24, LRRC47, GMPPB, NANOS1, LRP11, SYDE2,
GDPD5, KIAA1614, WNT9A, ARSD, D2HGDH, NLRP3, ARHGAP4, NRTN, KIF1C, FBLN7, SAE1, RADIL, TMEM184A, PITPNM1, PGBD5, NPIPA8, CNGA1, CACNA2D3, SETX, CHST9, ARHGDIG, UBXN6, SKOR1, AKAP8, NEMP1,
SLC25A47, RIMS2, H3C7, ALDH18A1, SKIL, MAPK8, UNC79, BTBD7, SSH3, ULBP3, NCBP3, FJX1, TNFRSF10B, PHIP, SH3BP2, RRAGC, CYBA, ZNF579, INKA1, CDK2AP1, RPS6KA4, BEND3, CTU2, TMEM18, SHISA2,
STAC2, STK4, MRPL38, FLCN, KLK15, SCLY, CXCR3, RTN1, CRYZ, TYW3, COL2A1, GAS1, EIF3J, FNDC11, KY, ZNF785, CYFIP1, ADCY5, ZHX1, ECHS1, NAP1L4, RAB3B, ALKBH2, ITIH5, HSF4,
FGFR1, ARID3C, AMZ1, LDB2, SCML2, TANGO2, PLEKHA2, RNF167, ZFPM1, RABAC1, RC3H2, CRTC3, CIMAP1B, DCAF1, WDSUB1, VEGFB, KLHDC4, LARP4B, NCAPH2, GGN, KRTAP5-2, F8A1, F8A2, AHNAK2, SEC16A,
SHB, BCKDK, ZIC5, MYO3A, PPP1R1B, EOMES, ITPK1, SOX5, PCSK7, RNF214, SFXN5, GPN3, GALNT10, CTIF, NT5DC3, AKT2, KIDINS220, CPT2, TNFRSF11A, APP, TAGAP, CBX7, ZNF605, CHFR, CCND1,
BEND4, POGZ, CTBP1, IP6K1, E2F2, MTHFD1L, GPR63, RCOR2, PLEKHA4, KATNIP, IRF9, SLC30A8, NEUROG3, ANO9, TMEM275, KAT2A, ATL3, CHRFAM7A, SLC16A14, MORN4, ABCC3, SMARCA1, FBXL14, GCHFR, SUPT5H,
RPS16, ZNF141, ZMYND8, CCDC179, RETREG1, F2R, CSKMT, ACTA1, PGAP2, RAB40C, DPPA5, CCDC93, PLEKHG6, NRROS, ARHGAP35, LHFPL3, CUX1, SYT8, TRANK1, FOXN1, CHGA, SND1, ZFAT, FBXL13, NRIP1,
ATP4A, TTC31, AK7, PPP1CA, PASD1, TBPL1, ZNF334, CFC1B, BACC1, TSPEAR, PDHX, MPO, RALGAPA1, ERRFI1, KATNA1, ADAM33, AQP12B, SGPP2, ABHD17A, LILRB5, PGLYRP1, DNAJB1, ZDHHC8, SOAT2, ARFGAP2,
GLT8D1, TREX2, TLX2, COBL, KDM5B, ANKRD30BL, NPRL3, CDKN1C, DND1, RRAS, SPTB, CD164, RPL8, LZIC, NMNAT1, TSPOAP1, KREMEN1, CXXC1, CIMIP2A, UCN, FCN3, ACE, CYB5R1, MAP4K2, PPP2R5A,
FOXJ3, MERTK, SETD5, TENT4A, ZFP36L1, BRD9, TRIP13, C8G, NAF1, PLK3, B4GALT5, PIM3, QRFP, OMP, ZNF335, ABCC8, FOXK2, SLC38A3, DUSP3, NCKAP1, SOWAHB, ATP4B, SLC35G3, SIX2, TLR5,
ZCCHC24, STK10, ANKRD17, HAGHL, SLC47A1, SPATC1L, GNAS, TMEM143, RIN2, EGFLAM, LRRN2, DNA2, USP24, CBX1, DYNLT2B, ICMT, SELENON, HOXD9, TAF10, MCUB, HACE1, UFSP1, TRIB2, PLPP7, FHIP1A
